Relations of Homo sapiens HNRNPK in curated interaction databases, through Pathway Commons (part 2 of 2)

HNRNPK interacts with NUDCD2 (BioGRID) [PMID 32665550]; NUDT21 (IntAct/HPRD) [PMID 16055720, 22960638]; NXF1 (BioGRID) [PMID 22939629, 29395067]; OBSL1 (BioGRID) [PMID 24711643]; OGT (BioGRID) [PMID 32994395]; OTUB1 (BioGRID) [PMID 35831314]; PA2G4 (BioGRID) [PMID 19946338]; PABPC1 (IntAct/BioGRID) [PMID 15303970, 22365833, 22939629]; PACSIN1 (IntAct) [PMID 31413325]; PAGE4 (BioGRID) [PMID 32698014]; PAK4 (IntAct) [PMID 29100370]; PARP1 (HPRD) [PMID 15848144]; PCBP1 (IntAct/BioGRID/HPRD) [PMID 16713569, 27684187]; PCBP2 (BioGRID/HPRD) [PMID 10772858]; PCDH7 (BioGRID) [PMID 36762613]; PCDHB14 (IntAct/BioGRID) [PMID 25416956, 32296183]; PCGF3 (BioGRID) [PMID 29220657]; PCGF5 (BioGRID) [PMID 29220657]; PDCD4 (BioGRID) [PMID 35831314]; PDIA3 (BioGRID) [PMID 26344197]; PDLIM5 (BioGRID) [PMID 35831314]; PDS5A (BioGRID) [PMID 31010829]; PDZD8 (BioGRID) [PMID 35271311]; PELI2 (BioGRID) [PMID 21988832]; PGAP6 (IntAct/BioGRID) [PMID 32296183].
HNRNPK interacts with PGR (IntAct) [PMID 33846359]; PHB1 (BioGRID) [PMID 27025967]; PHGDH (IntAct) [PMID 28877994]; PHIP (BioGRID) [PMID 31911655]; PIAS1 (BioGRID/HPRD) [PMID 15848144, 34537242]; PIAS3 (IntAct/BioGRID) [PMID 23092970]; PIH1D1 (BioGRID) [PMID 28515276]; PIK3R1 (BIND) [PMID 8810341]; PIN1 (BioGRID) [PMID 16055720]; PINK1 (BioGRID) [PMID 31300519]; PITX2 (IntAct) [PMID 19174163]; PKM (BioGRID) [PMID 26344197]; PLCG1 (IntAct/BioGRID) [PMID 28514442, 33961781]; PLEKHA4 (BioGRID) [PMID 31091453]; PLEKHA7 (IntAct) [PMID 28877994]; PLOD2 (BioGRID) [PMID 35831314]; PML (BioGRID) [PMID 30532072, 34795231]; POLR2A (IntAct/HPRD) [PMID 16055720, 32499643]; POLR2B (HPRD) [PMID 16055720]; POLR2C (HPRD) [PMID 16055720]; POLR2E (HPRD) [PMID 16055720]; POLR2M (HPRD) [PMID 16055720]; POLR3A (HPRD) [PMID 16055720]; POU2F1 (BioGRID) [PMID 27465491]; POU5F1 (BioGRID) [PMID 21151833].
HNRNPK interacts with PPARG (BioGRID) [PMID 30699358]; PPIA (BioGRID) [PMID 25678563]; PPIE (BioGRID) [PMID 27684187]; PPP1CA (BioGRID) [PMID 29669786]; PPP1R10 (BioGRID) [PMID 12574161]; PPP2R2B (IntAct) [PMID 19156129]; PPT1 (BioGRID) [PMID 26217791]; PRC1 (BioGRID) [PMID 31586073]; PRKAR1A (BioGRID) [PMID 35831314]; PRKCD (HPRD) [PMID 10329716]; PRKDC (HPRD) [PMID 15848144]; PRKN (BioGRID) [PMID 24244333, 32929329, 35256949, 35509820]; PRMT1 (IntAct/BioGRID/HPRD) [PMID 12183049, 12529443, 19101556, 34728620]; PRMT2 (IntAct) [PMID 19101556]; PRMT3 (IntAct/BioGRID) [PMID 19101556, 35831314]; PRMT8 (IntAct/BioGRID) [PMID 18320585, 28514442, 33961781]; PRPF31 (IntAct/BioGRID) [PMID 25416956, 25910212, 27107012, 32296183]; PRPF40A (BioGRID) [PMID 16055720]; PRPF8 (BioGRID/HPRD) [PMID 15848144, 16055720, 28515276]; PRR3 (IntAct/BioGRID) [PMID 25416956, 29892012, 32296183, 33961781, 34133714]; PSEN1 (IntAct) [PMID 27036734]; PSIP1 (BioGRID) [PMID 35831314]; PSMA3 (BioGRID) [PMID 30009671]; PSMB1 (BioGRID) [PMID 35831314]; PSMD14 (BioGRID) [PMID 30745168].
HNRNPK interacts with PSME1 (BioGRID) [PMID 35831314]; PTBP1 (BioGRID) [PMID 10772858, 22939629, 26344197]; PTEN (BioGRID) [PMID 18307411]; PTPN1 (BioGRID) [PMID 35831314]; QKI (IntAct/BioGRID/HPRD) [PMID 16189514, 16713569, 25416956, 29892012, 31515488, 32296183 and 1 more]; RAB7A (BioGRID) [PMID 22939629, 26344197]; RALY (IntAct/BioGRID) [PMID 22365833]; RALYL (BioGRID) [PMID 34133714]; RAMAC (IntAct/BioGRID) [PMID 32296183]; RANBP2 (BioGRID) [PMID 22939629]; RAPGEF2 (HPRD) [PMID 16055720]; RARA (BioGRID) [PMID 30532072]; RASAL3 (IntAct/BioGRID) [PMID 32296183]; RASD1 (IntAct/BioGRID) [PMID 25416956, 32296183]; RBFOX2 (IntAct/BioGRID) [PMID 22365833]; RBM10 (IntAct/BioGRID) [PMID 22365833]; RBM14 (IntAct/BioGRID) [PMID 26871637, 35271311]; RBM19 (BioGRID) [PMID 34133714]; RBM3 (IntAct/BioGRID) [PMID 25416956, 32296183, 34133714, 35271311]; RBM39 (BioGRID) [PMID 28302793]; RBM4 (IntAct/BioGRID) [PMID 22365833]; RBM41 (IntAct/BioGRID/HPRD) [PMID 16189514]; RBM42 (IntAct/BioGRID/HPRD) [PMID 16189514, 22365833, 29892012, 34133714, 35271311]; RBM45 (IntAct/BioGRID) [PMID 26979993]; RBM4B (BioGRID) [PMID 35831314].
HNRNPK interacts with RBM7 (IntAct/BioGRID/HPRD) [PMID 16189514, 29892012, 34133714]; RBMX (IntAct/BioGRID/HPRD) [PMID 10749975, 16189514, 21516116, 22365833, 22939629, 25416956 and 2 more]; RBMY1A1 (IntAct/BioGRID) [PMID 25416956, 32296183]; RBMY1F (IntAct/BioGRID) [PMID 21516116, 25416956, 32296183]; RBMY1J (IntAct/BioGRID) [PMID 21516116, 25416956, 32296183]; RBPMS2 (IntAct/BioGRID) [PMID 32296183]; RBX1 (BioGRID) [PMID 30349055]; RC3H1 (BioGRID) [PMID 26170170]; RCC1 (BioGRID) [PMID 22939629]; RCHY1 (BioGRID) [PMID 34091597]; RECQL4 (BioGRID) [PMID 29229926]; RIGI (BioGRID) [PMID 32513696]; RIN3 (BioGRID) [PMID 32552912]; RIOK1 (BioGRID) [PMID 21081503, 29384474]; RIPK4 (IntAct/BioGRID) [PMID 26972000]; RNA18S5 (BioGRID) [PMID 22457825]; RNA28S5 (BioGRID) [PMID 22457825]; RNF113A (BioGRID) [PMID 35819319]; RNF123 (BioGRID) [PMID 29676528]; RNF2 (BioGRID) [PMID 29220657]; RNF20 (BioGRID) [PMID 35831314]; RNF213 (BioGRID) [PMID 28276505]; RNF4 (IntAct/BioGRID) [PMID 29180619, 32296183]; RNF43 (BioGRID) [PMID 35676246]; RNF8 (BioGRID) [PMID 35831895].
HNRNPK interacts with ROCK1 (BioGRID) [PMID 35831314]; RPA1 (BioGRID) [PMID 24332808]; RPA2 (BioGRID) [PMID 24332808, 35831314]; RPA3 (BioGRID) [PMID 24332808]; RPAP2 (HPRD) [PMID 16055720]; RPAP3 (HPRD) [PMID 16055720]; RPH3AL (IntAct/BioGRID) [PMID 32296183]; RPL11 (IntAct) [PMID 16518874]; RPL23A (IntAct) [PMID 16518874]; RPL30 (IntAct) [PMID 16518874]; RPL31 (IntAct) [PMID 16518874]; RPL36 (IntAct) [PMID 16518874]; RPN1 (IntAct) [PMID 28877994]; RPRD1B (IntAct) [PMID 28877994]; RPS18 (IntAct) [PMID 16518874]; RPS20 (IntAct/BioGRID) [PMID 16518874, 35831314]; RPS23 (IntAct) [PMID 16518874]; RPS25 (IntAct) [PMID 16518874]; RPS3A (IntAct/HPRD) [PMID 16055720, 16518874]; RPS4X (IntAct) [PMID 16518874]; RPS5 (BioGRID) [PMID 26344197]; RPS6KB2 (BioGRID) [PMID 25324306]; RPS7 (BioGRID) [PMID 22939629]; RPS8 (IntAct) [PMID 16518874]; RPSA (IntAct) [PMID 28877994].
HNRNPK interacts with RRBP1 (IntAct) [PMID 28877994]; RSPRY1 (IntAct) [PMID 28877994]; RTP5 (IntAct/BioGRID) [PMID 25416956, 32296183]; RUFY1 (BioGRID) [PMID 35831314, 36282215]; RYBP (BioGRID) [PMID 29220657]; SAFB (BIND/IntAct/HPRD) [PMID 10809782, 28877994]; SAP130 (BioGRID) [PMID 35831314]; SAR1B (BioGRID) [PMID 35271311]; SART3 (BioGRID) [PMID 22939629]; SCARNA22 (BioGRID) [PMID 22751105]; SDC4 (IntAct) [PMID 28877994]; SEC13 (IntAct) [PMID 28877994]; SEC16A (IntAct/BioGRID) [PMID 26496610]; SEC23A (IntAct) [PMID 28877994]; SEC23B (IntAct) [PMID 28877994]; SEC24B (BioGRID) [PMID 35831314]; SEC24C (IntAct) [PMID 28877994]; SEH1L (IntAct) [PMID 28877994]; SEMA7A (IntAct) [PMID 28877994]; SENP2 (IntAct/BioGRID) [PMID 23092970, 29969578, 34452628]; SEPHS1 (IntAct) [PMID 28877994]; SEPTIN2 (IntAct/BioGRID) [PMID 26344197, 28877994]; SEPTIN7 (IntAct) [PMID 28877994]; SERPINH1 (IntAct) [PMID 28877994]; SET (IntAct) [PMID 28877994].
HNRNPK interacts with SETD1A (IntAct) [PMID 28877994]; SF1 (IntAct/BioGRID) [PMID 22365833, 26420826, 28877994, 34133714]; SF3A1 (BioGRID) [PMID 22939629]; SF3A2 (IntAct/BioGRID) [PMID 17332742]; SF3B1 (BioGRID/HPRD) [PMID 15848144, 22939629]; SF3B3 (IntAct/BioGRID/HPRD) [PMID 15848144, 22939629, 23974796]; SFPQ (IntAct/HPRD) [PMID 15848144, 28877994]; SGF29 (IntAct) [PMID 28877994]; SGTA (IntAct) [PMID 28877994]; SH3GL1 (IntAct/BioGRID) [PMID 28877994, 35271311]; SH3GLB2 (IntAct) [PMID 16518874]; SH3KBP1 (IntAct/BioGRID) [PMID 19531213, 28877994]; SHANK3 (IntAct/BioGRID) [PMID 21653829]; SHKBP1 (IntAct) [PMID 28877994]; SIPA1L3 (IntAct) [PMID 28877994]; SIRT1 (BioGRID) [PMID 22542455]; SIRT6 (BioGRID) [PMID 24169447]; SLBP (IntAct) [PMID 28877994]; SLCO5A1 (IntAct/BioGRID) [PMID 30021884]; SLFN11 (BioGRID) [PMID 33536335]; SLIRP (BioGRID) [PMID 32877691]; SMAD3 (IntAct/BioGRID) [PMID 21988832]; SMARCAD1 (BioGRID) [PMID 21549307]; SMARCB1 (BioGRID) [PMID 34133714]; SMARCC1 (HPRD) [PMID 16055720].
HNRNPK interacts with SMN1 (IntAct) [PMID 28877994]; SMN2 (IntAct) [PMID 28877994]; SMS (BioGRID) [PMID 35831314]; SMTN (IntAct) [PMID 28877994]; SMU1 (BioGRID) [PMID 34133714]; SMURF1 (BioGRID) [PMID 23184937]; SNAI1 (BioGRID) [PMID 29331416]; SNCA (BioGRID) [PMID 36634849]; SNRNP200 (HPRD) [PMID 15848144]; SNRNP70 (IntAct/BioGRID) [PMID 22939629, 28877994, 29802200]; SNRPA (IntAct/BioGRID) [PMID 22365833, 25416956, 32296183, 34133714, 35271311]; SNRPA1 (HPRD) [PMID 15848144]; SNRPD1 (BioGRID) [PMID 22939629, 35831314]; SNU13 (BioGRID) [PMID 22939629, 26344197]; SNW1 (IntAct/BioGRID) [PMID 20467437, 28877994, 35831314]; SNX33 (IntAct/BioGRID) [PMID 28514442, 33961781]; SNX9 (IntAct/BioGRID) [PMID 28514442, 28877994, 33961781]; SORBS1 (IntAct) [PMID 28877994]; SORBS2 (IntAct) [PMID 28877994]; SORBS3 (IntAct/BioGRID/HPRD) [PMID 16189514, 25416956, 32296183]; SOX2 (BioGRID) [PMID 21280222, 34732716]; SPG7 (IntAct/BioGRID) [PMID 25416956, 32296183]; SPINT1 (IntAct) [PMID 28877994]; SPOP (BioGRID) [PMID 32905556, 34857003]; SPRTN (BioGRID) [PMID 33567341].
HNRNPK interacts with SPTAN1 (IntAct/BioGRID) [PMID 22939629, 28877994]; SPTBN1 (IntAct) [PMID 28877994]; SQSTM1 (IntAct) [PMID 28877994]; SRC (BIND/IntAct/BioGRID/HPRD) [PMID 7516469, 8810341, 16854432, 17178840, 28877994]; SREK1 (BioGRID/HPRD) [PMID 14559993]; SRPK2 (BioGRID) [PMID 26167880]; SRRM2 (IntAct/BioGRID) [PMID 22939629, 28877994]; SRRT (IntAct/BioGRID) [PMID 22365833, 28877994]; SRSF1 (BioGRID/HPRD) [PMID 15848144, 22939629]; SRSF10 (BioGRID) [PMID 34133714]; SRSF11 (BioGRID) [PMID 22939629]; SRSF3 (BIND/IntAct/BioGRID/HPRD) [PMID 10809782, 32296183, 35831314]; SRSF7 (HPRD) [PMID 16055720]; SSB (BioGRID) [PMID 35831314]; SSR1 (IntAct) [PMID 28877994]; SSRP1 (BioGRID) [PMID 35271311]; STAU1 (BioGRID) [PMID 23125841, 36232890]; STIP1 (BioGRID) [PMID 33239621]; STOML2 (IntAct) [PMID 28877994]; STON2 (IntAct) [PMID 28877994]; SUMO1 (IntAct/BioGRID) [PMID 23092970]; SUMO2 (BioGRID) [PMID 19394292, 32786267]; SUPT5H (BioGRID) [PMID 22939629]; SYNCRIP (IntAct/BioGRID) [PMID 22365833, 22939629]; TAF1 (BIND) [PMID 12808131].
HNRNPK interacts with TAF15 (BioGRID) [PMID 29884807]; TARDBP (IntAct/BioGRID) [PMID 22939629, 32814053]; TBP (BIND/HPRD) [PMID 8628302]; TBX3 (BioGRID) [PMID 27684187]; TCEA2 (BioGRID) [PMID 17643375]; TCEAL4 (BioGRID) [PMID 35831314]; TCERG1 (BioGRID) [PMID 16055720]; TCF23 (IntAct/BioGRID) [PMID 32296183]; TCOF1 (HPRD) [PMID 15848144]; TERF2IP (IntAct/BioGRID) [PMID 21044950]; TFCP2 (BioGRID) [PMID 31501420]; TGFB1 (BioGRID) [PMID 27684187]; TGOLN2 (BioGRID) [PMID 35696571]; TH (IntAct/BioGRID) [PMID 32296183]; THRAP3 (HPRD) [PMID 16055720]; TIPARP (BioGRID) [PMID 35439318]; TLE5 (IntAct/BioGRID) [PMID 32296183]; TMPO (BioGRID) [PMID 28902428]; TNKS1BP1 (BioGRID) [PMID 22939629]; TOB1 (IntAct) [PMID 18377426]; TOP1 (IntAct/BioGRID/HPRD) [PMID 15848144, 35271311]; TOP2A (HPRD) [PMID 15848144]; TP53 (IntAct/BioGRID) [PMID 21821029, 23092970, 25144556, 32807901, 34452628]; TP63 (IntAct/BioGRID) [PMID 20085233]; TPM4 (BioGRID) [PMID 22939629].
HNRNPK interacts with TPT1 (IntAct) [PMID 27607350]; TRIM25 (IntAct) [PMID 22810585]; TRIM28 (BioGRID) [PMID 29955894, 35831314]; TRIM31 (BioGRID) [PMID 34650049]; TRIM50 (BioGRID) [PMID 28431233]; TRIM67 (BioGRID) [PMID 36215168]; TRIP6 (BioGRID) [PMID 35831314]; TRMT1L (IntAct/BioGRID) [PMID 28514442, 33961781]; TRMT61B (IntAct/BioGRID) [PMID 28514442, 33961781]; TRUB2 (BioGRID) [PMID 32877691]; TSNAX (BioGRID) [PMID 35831314]; TUBA4A (BioGRID) [PMID 26344197]; TYK2 (IntAct/BioGRID) [PMID 25416956, 29892012, 32296183]; U2AF1 (IntAct/BioGRID) [PMID 25416956, 29892012]; U2AF2 (IntAct/BioGRID) [PMID 22365833, 22939629, 26641092]; UBC (BioGRID) [PMID 16196087]; UBE2I (IntAct/BioGRID/HPRD) [PMID 16189514, 22825850, 32296183]; UBE2M (BioGRID) [PMID 28581483]; UBE3C (BioGRID) [PMID 30503554]; UBFD1 (BioGRID) [PMID 22863883]; UBL4A (BioGRID) [PMID 23246001]; UBQLN2 (BioGRID) [PMID 30442662]; UCK1 (BioGRID) [PMID 31938050]; UFL1 (BioGRID) [PMID 32807901]; UPF1 (BioGRID) [PMID 35271311, 35831314].
HNRNPK interacts with UQCRC2 (BioGRID) [PMID 26344197]; URI1 (HPRD) [PMID 16055720]; USE1 (IntAct) [PMID 19369418]; USP11 (BioGRID) [PMID 33567341]; USP14 (BioGRID) [PMID 22939629]; VAV1 (BioGRID/HPRD) [PMID 8051112, 15860232]; VCAM1 (IntAct/BioGRID) [PMID 19738201, 22623428]; VCL (BIND) [PMID 15163412]; VCP (BioGRID) [PMID 26344197]; VHL (BioGRID) [PMID 21942715]; VIRMA (BioGRID) [PMID 29507755]; VPS13C (IntAct/BioGRID) [PMID 30021884]; VPS35L (BioGRID) [PMID 35831314]; VRK3 (BioGRID) [PMID 28927264]; WARS1 (BioGRID) [PMID 35831314]; WBP2 (HPRD) [PMID 16055720]; WBP4 (IntAct/BioGRID) [PMID 16055720, 28838205]; WDR5 (BioGRID) [PMID 33022573]; WTAP (IntAct/BioGRID) [PMID 29507755]; WWOX (BioGRID) [PMID 16055720]; WWP1 (BioGRID) [PMID 29635000]; WWP2 (BioGRID) [PMID 25071155, 31048545]; XPNPEP3 (BioGRID) [PMID 33961781]; XPO1 (BioGRID) [PMID 22863883]; XRCC6 (BioGRID) [PMID 26344197].
HNRNPK interacts with XRN2 (BioGRID) [PMID 29395067]; YAF2 (BioGRID) [PMID 27684187]; YAP1 (BioGRID) [PMID 30472188, 31501420]; YARS2 (IntAct/BioGRID) [PMID 28514442, 33961781]; YBX1 (BIND/BioGRID/HPRD) [PMID 10809782, 16055720, 22939629]; YBX2 (BioGRID) [PMID 34133714]; YTHDC1 (IntAct/BioGRID) [PMID 25416956, 29892012, 32296183]; YWHAB (BioGRID) [PMID 35831314]; YWHAE (BioGRID) [PMID 35831314]; YWHAH (BioGRID) [PMID 22863883]; YWHAQ (BioGRID) [PMID 15161933, 35831314]; YWHAZ (IntAct/BioGRID) [PMID 15161933, 29530978, 31536960]; ZBTB18 (IntAct) [PMID 35800763]; ZC3H18 (IntAct/BioGRID) [PMID 29298432]; ZC3HAV1 (BioGRID) [PMID 34133714]; ZCRB1 (BioGRID) [PMID 34133714]; ZFC3H1 (IntAct/BioGRID) [PMID 25416956]; ZFP36L2 (BioGRID) [PMID 29449217]; ZFYVE21 (BioGRID) [PMID 20890123]; ZNF143 (BioGRID) [PMID 35831314]; ZNF385C (IntAct/BioGRID) [PMID 25416956, 29892012]; ZNF408 (IntAct/BioGRID) [PMID 32296183]; ZNF526 (IntAct/BioGRID) [PMID 32296183]; ZNF575 (IntAct/BioGRID) [PMID 32296183]; ZNF688 (BioGRID) [PMID 26871637].
HNRNPK interacts with ZNF785 (BioGRID) [PMID 26871637]; ZNF792 (IntAct/BioGRID) [PMID 25416956]; ZNF827 (IntAct) [PMID 33174841]; ZNRF2P1 (BioGRID) [PMID 25416956]; ZRANB1 (BioGRID) [PMID 35944360]; ZRANB2 (BioGRID) [PMID 35831314].
HNRNPK is in a complex with ACTB (CORUM) [PMID 17620012]; ALYREF (CORUM) [PMID 11991638]; API5 (CORUM) [PMID 17620012]; AQR (CORUM) [PMID 11991638]; BANF1 (CORUM) [PMID 17620012]; BCCIP (CORUM) [PMID 17620012]; C1QBP (CORUM) [PMID 17620012]; CACTIN (CORUM) [PMID 11991638]; CDC37 (CORUM) [PMID 17620012]; CDC40 (CORUM) [PMID 11991638]; CDC5L (CORUM) [PMID 11991638]; CKB (CORUM) [PMID 17620012]; CRNKL1 (CORUM) [PMID 11991638]; CWC15 (CORUM) [PMID 11991638]; CWC22 (CORUM) [PMID 11991638]; CWC27 (CORUM) [PMID 11991638]; DDX23 (CORUM) [PMID 11991638]; DDX39A (CORUM) [PMID 17620012]; DDX41 (CORUM) [PMID 11991638]; DDX5 (CORUM) [PMID 11991638]; DHX35 (CORUM) [PMID 11991638]; DHX38 (CORUM) [PMID 11991638]; DHX8 (CORUM) [PMID 11991638]; EFTUD2 (CORUM) [PMID 11991638]; EIF4A3 (CORUM) [PMID 11991638].
HNRNPK is in a complex with EMD (CORUM) [PMID 17620012]; ESS2 (CORUM) [PMID 11991638]; FRG1 (CORUM) [PMID 11991638]; G3BP1 (CORUM) [PMID 17620012]; GPATCH1 (CORUM) [PMID 11991638]; H1-1 (CORUM) [PMID 17620012]; HDGF (CORUM) [PMID 17620012]; HNRNPA1 (CORUM) [PMID 11991638]; HNRNPA2B1 (CORUM) [PMID 11991638]; HNRNPA3 (CORUM) [PMID 11991638]; HNRNPC (CORUM) [PMID 11991638]; HNRNPF (CORUM) [PMID 11991638]; HNRNPH1 (CORUM) [PMID 11991638]; HNRNPL (CORUM) [PMID 17620012]; HNRNPM (CORUM) [PMID 11991638]; HNRNPR (CORUM) [PMID 11991638]; HNRNPU (CORUM) [PMID 11991638, 17620012]; ILF3 (CORUM) [PMID 17620012]; IQGAP1 (CORUM) [PMID 17620012]; ISY1 (CORUM) [PMID 11991638]; LEMD3 (CORUM) [PMID 17620012]; LMNB1 (CORUM) [PMID 17620012]; LSM2 (CORUM) [PMID 11991638, 17620012]; LSM3 (CORUM) [PMID 11991638]; LSM8 (CORUM) [PMID 17620012].
HNRNPK is in a complex with MAGOH (CORUM) [PMID 11991638]; MTREX (CORUM) [PMID 11991638]; NMI (CORUM) [PMID 17620012]; PABPC1 (CORUM) [PMID 11991638]; PDCD4 (CORUM) [PMID 17620012]; PLRG1 (CORUM) [PMID 11991638]; PNN (CORUM) [PMID 11991638]; PPIE (CORUM) [PMID 11991638]; PPIL1 (CORUM) [PMID 11991638]; PPIL3 (CORUM) [PMID 11991638]; PPWD1 (CORUM) [PMID 11991638]; PRP4K (CORUM) [PMID 11991638]; PRPF19 (CORUM) [PMID 11991638]; PRPF6 (CORUM) [PMID 11991638]; PRPF8 (CORUM) [PMID 11991638]; RALY (CORUM) [PMID 11991638]; RBL2 (CORUM) [PMID 17620012]; RBM22 (CORUM) [PMID 11991638]; RBM8A (CORUM) [PMID 11991638]; RBMX (CORUM) [PMID 11991638]; SAP130 (CORUM) [PMID 17620012]; SART1 (CORUM) [PMID 11991638]; SF3A1 (CORUM) [PMID 11991638]; SF3A2 (CORUM) [PMID 11991638]; SF3A3 (CORUM) [PMID 11991638].
HNRNPK is in a complex with SF3B1 (CORUM) [PMID 11991638]; SF3B2 (CORUM) [PMID 11991638]; SF3B3 (CORUM) [PMID 11991638]; SLU7 (CORUM) [PMID 11991638]; SNRNP200 (CORUM) [PMID 11991638]; SNRNP40 (CORUM) [PMID 11991638]; SNRPA1 (CORUM) [PMID 11991638]; SNRPB (CORUM) [PMID 11991638]; SNRPB2 (CORUM) [PMID 11991638]; SNRPD1 (CORUM) [PMID 11991638, 17620012]; SNRPD2 (CORUM) [PMID 11991638]; SNRPD3 (CORUM) [PMID 11991638]; SNRPE (CORUM) [PMID 11991638]; SNRPF (CORUM) [PMID 11991638]; SNRPG (CORUM) [PMID 11991638]; SNW1 (CORUM) [PMID 11991638]; SRRM1 (CORUM) [PMID 11991638]; SRRM2 (CORUM) [PMID 11991638]; SRSF1 (CORUM) [PMID 11991638]; SSB (CORUM) [PMID 17620012]; SYF2 (CORUM) [PMID 11991638]; SYNCRIP (CORUM) [PMID 11991638]; TFIP11 (CORUM) [PMID 11991638]; THRA (CORUM) [PMID 17620012]; U2AF1 (CORUM) [PMID 11991638].
HNRNPK is in a complex with WDR83 (CORUM) [PMID 11991638]; XAB2 (CORUM) [PMID 11991638]; YWHAB (CORUM) [PMID 17620012]; YWHAE (CORUM) [PMID 17620012]; YWHAQ (CORUM) [PMID 17620012]; ZCCHC8 (CORUM) [PMID 11991638]; ZRANB2 (CORUM) [PMID 17620012].